Organism: Rattus norvegicus
Source: Reactome, Enrichment Map gene sets
Note: members projected from human orthologs

Genes (51):
- Adrm1 (ADRM1 26S proteasome ubiquitin receptor)
- Bcl10 (BCL10, immune signaling adaptor)
- Btrc (beta-transducin repeat containing E3 ubiquitin protein ligase)
- Card11 (caspase recruitment domain family, member 11)
- Chuk (component of inhibitor of nuclear factor kappa B kinase complex)
- Cul1 (cullin 1)
- Fbxw11 (F-box and WD repeat domain containing 11)
- Ikbkb (inhibitor of nuclear factor kappa B kinase subunit beta)
- Ikbkg (inhibitor of nuclear factor kappa B kinase regulatory subunit gamma)
- Malt1 (MALT1 paracaspase)
- Nfkbia (NFKB inhibitor alpha)
- Nfkbib (NFKB inhibitor beta)
- Nfkbie (NFKB inhibitor epsilon)
- Prkcb (protein kinase C, beta)
- Psma1 (proteasome 20S subunit alpha 1)
- Psma2 (proteasome 20S subunit alpha 2)
- Psma3 (proteasome 20S subunit alpha 3)
- Psma4 (proteasome 20S subunit alpha 4)
- Psma5 (proteasome 20S subunit alpha 5)
- Psma6 (proteasome 20S subunit alpha 6)
- Psma7 (proteasome 20S subunit alpha 7)
- Psmb1 (proteasome 20S subunit beta 1)
- Psmb2 (proteasome 20S subunit beta 2)
- Psmb3 (proteasome 20S subunit beta 3)
- Psmb4 (proteasome 20S subunit beta 4)
- Psmb5 (proteasome 20S subunit beta 5)
- Psmb6 (proteasome 20S subunit beta 6)
- Psmb6l1 (proteasome 20S subunit beta 6 like 1)
- Psmb7 (proteasome 20S subunit beta 7)
- Psmc1 (proteasome 26S subunit, ATPase 1)
- Psmc2 (proteasome 26S subunit, ATPase 2)
- Psmc3 (proteasome 26S subunit, ATPase 3)
- Psmc4 (proteasome 26S subunit, ATPase 4)
- Psmc5 (proteasome 26S subunit, ATPase 5)
- Psmc6 (proteasome 26S subunit, ATPase 6)
- Psmd1 (proteasome 26S subunit, non-ATPase 1)
- Psmd11 (proteasome 26S subunit, non-ATPase 11)
- Psmd12 (proteasome 26S subunit, non-ATPase 12)
- Psmd13 (proteasome 26S subunit, non-ATPase 13)
- Psmd14 (proteasome 26S subunit, non-ATPase 14)
- Psmd2 (proteasome 26S subunit ubiquitin receptor, non-ATPase 2)
- Psmd3 (proteasome 26S subunit, non-ATPase 3)
- Psmd6 (proteasome 26S subunit, non-ATPase 6)
- Psmd7 (proteasome 26S subunit, non-ATPase 7)
- Psmd8 (proteasome 26S subunit, non-ATPase 8)
- Rela (RELA proto-oncogene, NF-kB subunit)
- Rps27a (ribosomal protein S27a)
- Skp1 (S-phase kinase-associated protein 1)
- Ubb (ubiquitin B)
- Ubbl1 (ubiquitin B like 1)
- Ubc (ubiquitin C)

Pathway: Activation of NF-kappaB in B cells
Identifier: 10185859
